GO0043325 phosphatidylinositol 3 4 bisphosphate binding
Mus musculus, miEAA, miRWalk GO mature

microRNAs (14):
- mmu-miR-223-3p
- mmu-miR-709
- mmu-miR-7b-5p
- mmu-miR-362-5p
- mmu-miR-541-5p
- mmu-miR-101a-3p
- mmu-miR-30e-5p
- mmu-miR-425-5p
- mmu-let-7b-5p
- mmu-miR-149-5p
- mmu-miR-340-5p
- mmu-miR-26a-5p
- mmu-miR-9-5p
- mmu-miR-181a-5p
